Compounds and their targets, Probes & Drugs
Organism: Homo sapiens

WAY-312029: RORC (biochemical pActivity 4.95)
WAY-328162: RORC (biochemical pActivity 4.95)
PD227732: RORC (biochemical pActivity 4.95)
PD232569: RORC (biochemical pActivity 4.95)
WAY-627299: RORC (biochemical pActivity 4.95); ALDH1A1 (biochemical pActivity 4.4)
CL-406313: RORC (biochemical pActivity 4.95); ALDH1A1 (biochemical pActivity 4.6)
Furamazone: RORC (biochemical pActivity 4.95); FFP (biochemical pActivity 4.3)
BACCATIN III: RORC (biochemical pActivity 4.95); FTL (biochemical pActivity 4.5)
WAY-234659: RORC (biochemical pActivity 4.95); HTT (biochemical pActivity 4.45); TP53 (biochemical pActivity 4.5)
PD241904: RORC (biochemical pActivity 4.95); HTT (biochemical pActivity 4.6); LMNA (biochemical pActivity 4.45)
WAY-310286: RORC (biochemical pActivity 4.95); LMNA (biochemical pActivity 4.95)
WAY-627177: RORC (biochemical pActivity 4.95); LMNA (biochemical pActivity 5.45)
WAY-352081: RORC (biochemical pActivity 4.95); MAPT (biochemical pActivity 4.7)
WAY-113805: RORC (biochemical pActivity 4.95); PKM (biochemical pActivity 4.4)
PD226954: RORC (biochemical pActivity 4.95); PYK (biochemical pActivity 4.8); TDP1 (biochemical pActivity 5.7)
PD233578: RORC (biochemical pActivity 4.95); RAB9A (biochemical pActivity 6.1); NPC1 (biochemical pActivity 5.75)
PD229635: RORC (biochemical pActivity 4.95); RAB9A (biochemical pActivity 6.5); NPC1 (biochemical pActivity 6.35)
OSS-128167: RORC (biochemical pActivity 4.95); SIRT3 (biochemical pActivity 4.04); SIRT6 (biochemical pActivity 4.05)
PD233010: RORC (biochemical pActivity 4.95); TP53 (biochemical pActivity 4.8); LMNA (biochemical pActivity 7.45)
WAY-347959: RORC (biochemical pActivity 4.97)
WAY-331981: RORC (biochemical pActivity 4.97)
PD225808: RORC (biochemical pActivity 4.97); FTL (biochemical pActivity 4.75)
PD216831: RORC (biochemical pActivity 4.97); LMNA (biochemical pActivity 4.9)
ANILAMATE: RORC (biochemical pActivity 5.0)
Pyrenophorol: RORC (biochemical pActivity 5.0)
WAY-654948: RORC (biochemical pActivity 5.0)
WAY-629084: RORC (biochemical pActivity 5.0)
WAY-311662: RORC (biochemical pActivity 5.0)
PD226474: RORC (biochemical pActivity 5.0)
PD228848: RORC (biochemical pActivity 5.0)
CHLORMIDAZOLE: RORC (biochemical pActivity 5.0); AMPC (biochemical pActivity 4.75); GALR3 (cellular pActivity 6.69)
PD228862: RORC (biochemical pActivity 5.0); ATM (biochemical pActivity 5.35)
PD148325: RORC (biochemical pActivity 5.0); FBA (biochemical pActivity 4.6)
PD229495: RORC (biochemical pActivity 5.0); HTT (biochemical pActivity 6.5)
PD241553: RORC (biochemical pActivity 5.0); KCNQ2 (cellular pActivity 6.46)
PD230878: RORC (biochemical pActivity 5.0); KMT2A (biochemical pActivity 4.45); MEN1 (biochemical pActivity 4.45)
PD227319: RORC (biochemical pActivity 5.0); MAPT (biochemical pActivity 6.5); FTL (biochemical pActivity 4.55)
WAY-643804: RORC (biochemical pActivity 5.0); PKM (biochemical pActivity 4.7)
PD230293: RORC (biochemical pActivity 5.0); RECQL (biochemical pActivity 5.45)
ML174 Analog: RORC (biochemical pActivity 5.0); TGR (biochemical pActivity 4.45)
